Organism: Homo sapiens
Source: ChEA3 tissue library, cervix
Content: genes co-expressed with the factor in samples of this tissue

Co-expressed genes (300):
SACK1D, CEP55, UBE2C, AURKA, CCNB1, UBE2T, PARP2, SKA3, TPX2, MTX2, SEPHS1, HMMR, KNSTRN, NUF2, ACTL6A, KIF20A, RAN, NCAPH, CCNB2, RAB5IF, DSN1, SPDL1, MRPL3, KIF4A, PTTG1,
PSMG1, TIMM23, RUMY4, CSE1L, RHEB, ERCC6L, DRG1, PEX7, MTFR2, ZWILCH, NEK2, HJURP, PCNA, AC083899.3, NPM1, RP11-111H13.1, SNRPB, STARD7, BIRC5, KPNA2, DDX1, SLC25A4, CDCA8, CCNA2, PPP1CC,
CBX3, GAPDHP63, TTK, CMAS, CENPS, CKAP2, RAD21, EIPR1, BUB1B, CHAC2, DEPDC1, TCP1, TFG, BUB1, THOC3, MRPL15, OLA1, UCHL5, NPM3, CDK8, ZWINT, MORF4L2, CDKN3, PDRG1, HAUS6P3,
DLGAP5, CDK1, PRPS1, GMNN, PSMB5, CSTF2, RUVBL1, TOMM34, PPM1G, RP11-641D5.1, GAPDHP65, DEPDC1B, SRSF9, PPIA, NDRG3, NDC1, BORA, PRPF4, NCAPG, NABP2, SETD3, NDUFA8, MRGBP, PGAM1, CCT6A,
CDC123, PPP1CA, RFC3, ANP32B, RNF114, RMI2, POLE2, MELK, LRRC42, RP11-111K18.1, PSMD5, WDR53, ANLN, WDCP, MTFR1, CENPH, SHCBP1, CTA-313A17.3, AAGAB, ANP32A, GLO1, PLK4, RP1-95L4.4, STIP1, PPP1R8,
EEF1A1P22, RFK, RRM2, RP11-778D9.4, TSR2, MCCC2, KRT9, CDC20, EPB41L4B, PROSER2, RP11-692N5.2, FH, DDIAS, UBA2, RAD54B, COA4, YWHAE, PPIAP11, PDCD2L, TYMS, NDC80, ATP5MC1P4, UBE2G1, RPS6KA1, GINS3,
JPT2, GAPDHP44, VDAC2, HMGB3, PET117, ECT2, CCT3, HMGN2, ABITRAM, RPSA, FKBPL, BANF1, DUS4L, ISCA1, DSCC1, STOML2, UBAC1, HSPE1-MOB4, MYCBP, ADK, RPSAP19, CDC7, GTF3A, CCT4, EEF1B2P6,
TMEM183A, NIF3L1, GAPDHP1, NUP37, RP11-61N20.3, DEK, PARL, MZT1, KARS1, RDM1, KIF14, METAP1, STRAP, HNRNPA3P12, VDAC3, GGH, GTF2E1, DOLPP1, POLR3G, PTGES3, NIPA2, HDAC1, TFDP1, GGCT, CCT7,
DCLRE1B, PSMD13, EIF5A, PRC1, CDC25C, SURF2, CENPQ, MGME1, MRPL11, RPL23AP97, EIF2S2, COQ2, UBR7, XRCC6, ITPA, EIF4H, FAM241B, IPPK, MTERF3, XRCC6P2, TUBB, AIMP2, C9orf40, PSMB7, HDGF,
ZFP1, BRMS1, POLE3, HNRNPA1P38, PRMT6, ELP1, SLC25A5P1, PAICS, DCUN1D5, MIS18A, NUSAP1, AK2, DLAT, LDHB, ZHX1, PPIL1, TUBB4B, NUP93, TUBA1B, CDC20P1, SYCE2, RP11-64K7.1, PPP1R14BP3, RAD51, MRPL49,
HMCES, ALKBH8, LIN9, CHCHD2, LSM2, NEIL3, PMS2P10, EEF1A1P11, DUSP14, COX5A, AL022067.1, HNRNPC, MEST, SLC71A2, METTL13, PDLIM1, FAM24B, PSME3, NPM1P8, PSMC3, EID2, ADIPOR2, PDCD5, CKS1B, MSL3B,
HNRNPA1, EBAG9, TUBG1, RP11-73M18.2, CDK2, MND1, C1QBP, NPM1P6, KIF23, ILF2, DLL3, SFXN4, NDFIP2, TUBA1C, TOMM22, UQCRFS1P1, CBX1, C10orf88, AURKB, RP11-500M8.7, POPDC3, MANBAL, HNRNPA1P67, MTCH2, ATP23

Transcription factor: CENPA (centromere protein A)
